Organism: Danio rerio
Source: Gene Ontology annotations
Aspect: cellular component
Evidence codes: ISS sequence or structural similarity

Genes annotated directly (2):
- plk4 (polo-like kinase 4 (Drosophila)): located in, ISS
- sass6 (SAS-6 centriolar assembly protein): located in, ISS

GO term: deuterosome
A spherical, electron dense, cytoplasmic structure that is involved in de novo assembly of centrioles.
Identifier: GO:0098536
Parent terms: is a intracellular membraneless organelle
